GO term: negative regulation of endothelial cell chemotaxis
Species: Gallus gallus
Database: Gene Ontology annotations
Description: Any process that stops, prevents or reduces the frequency, rate or extent of endothelial cell chemotaxis.
Identifier: GO:2001027
Parent terms: is a negative regulation of endothelial cell migration; is a negative regulation of chemotaxis; is a regulation of endothelial cell chemotaxis
Regulates: negatively regulates endothelial cell chemotaxis
Aspect: biological process
Evidence codes: IEA electronic annotation

Genes annotated directly (1):
- NOTCH1 (notch 1): involved in, IEA
